# celiac disease

Organism: Danio rerio
Source: Alliance of Genome Resources disease annotations
Evidence codes: IEA electronic annotation

An autoimmune disease of gastrointestinal tract that is caused by a reaction located in small intestine to gliadin, a prolamin (gluten protein) found in wheat, and similar proteins found in the crops of the tribe Triticeae. The disease is associated with HLA-DQ gene. It has symptom abdominal pain, has symptom constipation, has symptom diarrhea, has symptom nausea and vomiting, and has symptom loss of appetite.

Associated genes (20):
- cd28 (CD28 molecule): implicated via orthology, IEA based on CTLA4 (Hsa)
- f2 (coagulation factor II, thrombin): implicated via orthology, IEA based on F2 (Hsa)
- ifng1 (interferon gamma 1): marker via orthology, IEA based on IFNG (Hsa)
- ifng1r (interferon gamma related): marker via orthology, IEA based on IFNG (Hsa)
- il10 (interleukin 10): marker via orthology, IEA based on IL10 (Hsa)
- il21 (interleukin 21): marker via orthology, IEA based on IL21 (Hsa)
- il23r (interleukin 23 receptor): implicated via orthology, IEA based on IL23R (Hsa)
- il6 (interleukin 6 (interferon, beta 2)): implicated via orthology, IEA based on IL6 (Hsa)
- mhc2d8.45b1 (major histocompatibility complex class II d8.45b1): implicated via orthology, IEA based on HLA-DQB1 (Hsa), HLA-DRB1 (Hsa); IEA based on HLA-DQB1 (Hsa)
- mhc2daa (major histocompatibility complex class II DAA gene): implicated via orthology, IEA based on HLA-DQA1 (Hsa)
- mhc2dab (major histocompatibility complex class II DAB gene): implicated via orthology, IEA based on HLA-DQB1 (Hsa); IEA based on HLA-DQB1 (Hsa), HLA-DRB1 (Hsa)
- mhc2dbb (major histocompatibility complex class II DBB gene): implicated via orthology, IEA based on HLA-DQB1 (Hsa), HLA-DRB1 (Hsa); IEA based on HLA-DQB1 (Hsa)
- mhc2dcb (major histocompatibility complex class II DCB gene): implicated via orthology, IEA based on HLA-DQB1 (Hsa); IEA based on HLA-DQB1 (Hsa), HLA-DRB1 (Hsa)
- mhc2dga (major histocompatibility complex class II DGA gene): implicated via orthology, IEA based on HLA-DQA1 (Hsa)
- mhc2dgb (major histocompatibility complex class II DGB gene): implicated via orthology, IEA based on HLA-DQB1 (Hsa); IEA based on HLA-DQB1 (Hsa), HLA-DRB1 (Hsa)
- pon1 (paraoxonase 1): marker via orthology, IEA based on PON1 (Hsa), PON3 (Hsa)
- pon2 (paraoxonase 2): marker via orthology, IEA based on PON3 (Hsa)
- pon3.1 (paraoxonase 3, tandem duplicate 1): marker via orthology, IEA based on PON3 (Hsa)
- si:busm1-194e12.8 (si:busm1-194e12.8): implicated via orthology, IEA based on HLA-DQA1 (Hsa)
- zgc:123107 (zgc:123107): implicated via orthology, IEA based on HLA-DQA1 (Hsa)

Identifier: DOID:10608
Synonyms: celiac sprue; coeliac disease; Gluten Enteropathies; Gluten Enteropathy; Gluten-Sensitive Enteropathies; gluten-sensitive enteropathy
Parent terms: is a autoimmune disease of gastrointestinal tract; is a Malabsorption Syndromes
